MP:0011234 abnormal retinol level
Mus musculus, Enrichr library MGI Mammalian Phenotype 2017

Set type: genes associated with a phenotype

Genes (9):
Dhrs3, Rho, Rbp2, Lrat, Rbp1, Rdh16, Sik3, Stra6, Ttr
